Compound: GEMFIBROZIL
Species: Homo sapiens
Database: DGIdb

Targets (12):
- ACE (angiotensin I converting enzyme): PharmGKB
- BDNF (brain derived neurotrophic factor): NCI
- CYP2C9 (cytochrome P450 family 2 subfamily C member 9): DTC
- IL6 (interleukin 6): NCI
- JUN (Jun proto-oncogene, AP-1 transcription factor subunit): DTC
- LDLR (low density lipoprotein receptor): NCI
- LEP (leptin): NCI
- LPL (lipoprotein lipase): TTD
- PPARA (peroxisome proliferator activated receptor alpha): agonist; ChEMBL, DTC, GuideToPharmacology, TEND, TdgClinicalTrial
- SLCO1B1 (solute carrier organic anion transporter family member 1B1): inhibitor; GuideToPharmacology, NCI
- SLCO1B3 (solute carrier organic anion transporter family member 1B3): inhibitor; GuideToPharmacology
- SLCO2B1 (solute carrier organic anion transporter family member 2B1): inhibitor; GuideToPharmacology
